# negative regulation of vascular endothelial growth factor signaling pathway

Organism: Sus scrofa
Source: Gene Ontology annotations
Aspect: biological process
Evidence codes: IEA electronic annotation

Any process that stops, prevents or reduces the frequency, rate or extent of vascular endothelial growth factor signaling pathway.

Genes annotated directly: involved in, IEA (7):
- EMILIN1 (elastin microfibril interfacer 1)
- SPRY2 (sprouty RTK signaling antagonist 2)
- DAB2IP (DAB2 interacting protein)
- HRG (histidine rich glycoprotein)
- NR2F2 (nuclear receptor subfamily 2 group F member 2)
- SEMA6A (semaphorin 6A)
- PIK3CB (phosphatidylinositol-4,5-bisphosphate 3-kinase catalytic subunit beta)

Identifier: GO:1900747
Synonyms: down regulation of vascular endothelial growth factor signaling pathway; down regulation of vascular endothelial growth factor signalling pathway; down regulation of VEGF signaling; down regulation of VEGF-activated signaling pathway; down-regulation of vascular endothelial growth factor signaling pathway; down-regulation of vascular endothelial growth factor signalling pathway
Parent terms: is a negative regulation of signal transduction; is a regulation of vascular endothelial growth factor signaling pathway; is a negative regulation of cellular response to vascular endothelial growth factor stimulus
Regulates: negatively regulates vascular endothelial growth factor signaling pathway
